GO term: negative regulation of vesicle fusion
Species: Sus scrofa
Database: Gene Ontology annotations
Description: Any process that stops, prevents, or reduces the frequency, rate or extent of vesicle fusion.
Identifier: GO:0031339
Synonyms: down regulation of vesicle fusion; down-regulation of vesicle fusion; downregulation of vesicle fusion
Parent terms: is a negative regulation of organelle organization; is a regulation of vesicle fusion; is a negative regulation of transport
Regulates: negatively regulates vesicle fusion
Child terms with annotated genes: negative regulation of SNARE complex assembly (2)
Aspect: biological process
Evidence codes: IEA electronic annotation

Genes annotated directly (1):
- ABHD17A (abhydrolase domain containing 17A, depalmitoylase): involved in, IEA

Further genes annotated to more specific terms (2):
- ANKRD27 (ankyrin repeat domain 27)
- PRRT2 (proline rich transmembrane protein 2)
